Organism: Mus musculus
Source: Enrichr library MGI Mammalian Phenotype 2017
Set type: genes associated with a phenotype

Genes (57):
Bhlhe40, HLA-DQB1, Nfkb2, Dnmt3b, Pknox1, Col10a1, Asxl1, Nckap1l, Phf20, Maml1, Il7r, Fas, Hells, Dnajc11, Rag1, Bcl11b, Pnp, Rorc, Ccnd3, Tbata, Ptprc, Grap2, Atm, Il6st, Ets1,
Mapk14, Lat, Havcr1, Cdk6, Cd247, Ccnb2, Cd3e, Bcl11a, Cd5, Jak1, Lcp2, Tcf4, Bcl10, Rnf168, Xrcc5, Zbtb7b, Rhoh, Il2, Trp53bp1, Tet2, Nfatc1, Tcf12, Tcf3, Bcl2l11, Spi1,
E2f4, Prkdc, Ptcra, Pax1, Rag2, Dck, Vav1

Gene set: MP:0005090 increased double-negative T cell number
